Organism: Mus musculus
Source: Rat Genome Database disease ontology annotations
Evidence codes: IEP expression pattern; IMP mutant phenotype; ISO sequence orthology

Genes annotated directly (67):
- Foxp3 (forkhead box P3): ISO PMID:17414718
- Irf9 (interferon regulatory factor 9): ISO PMID:26216956
- Tlr3 (toll-like receptor 3): ISO PMID:21623661; ISO from ClinVar PMID:25741868 | disease progression, ISO PMID:29947302 | severity, ISO PMID:27101936 | susceptibility, ISO PMID:23240626
- Mpl (Mpl proto-oncogene, thrombopoietin receptor): ISO PMID:23157389
- Cxcl15 (C-X-C motif chemokine ligand 15): ISO PMID:28163109
- Rigi (RNA sensor RIG-I): ISO from CTD PMID:20170495
- Loxl2 (lysyl oxidase-like 2): ISO from CTD PMID:16023247
- Il18 (interleukin 18): ISO PMID:27927859 | disease progression, ISO PMID:18781864; ISO PMID:21984735 | susceptibility, ISO PMID:26486291 | treatment, ISO PMID:19455410
- C1qc (complement component 1, q subcomponent, C chain): ISO from CTD PMID:35789393
- Klrk1 (killer cell lectin-like receptor subfamily K, member 1): ISO PMID:26518141; ISO PMID:27091211 | disease progression, ISO PMID:27091211
- Tlr9 (toll-like receptor 9): ISO PMID:27184185 | susceptibility, ISO PMID:28062211
- Mir146 (microRNA 146): exacerbates, ISO PMID:28587864
- Ifng (interferon gamma): ISO from CTD; ISO from ClinVar; ISO from OMIM; 1 more
- Cd274 (CD274 antigen): ISO PMID:20513078
- Cxcl10 (C-X-C motif chemokine ligand 10): ISO PMID:18775023 | disease progression, ISO PMID:24668726 | treatment, ISO PMID:25512630
- Grap2 (GRB2-related adaptor protein 2): severity, ISO PMID:15063762
- Ldlr (low density lipoprotein receptor): disease progression, ISO PMID:12209363
- Hfe (homeostatic iron regulator): ISO from CTD PMID:15865084
- H2-M3 (histocompatibility 2, M region locus 3): ISO PMID:19775370
- Tlr7 (toll-like receptor 7): ISO from CTD PMID:27385120
- Lox (lysyl oxidase): ISO from CTD PMID:16023247
- Oprm1 (opioid receptor, mu 1): ISO from CTD PMID:12937158
- Apoa1 (apolipoprotein A-I): severity, ISO PMID:19818291
- Ncr1 (natural cytotoxicity triggering receptor 1): disease progression, ISO PMID:17553896
- Myc (Myc proto-oncogene, bHLH transcription factor): ISO PMID:23108410
- H2-Aa (histocompatibility 2, class II antigen A, alpha): ISO PMID:29248968 | disease progression, ISO PMID:25970464
- Krt8 (keratin 8): ISO from ClinVar PMID:28492532
- Ccr5 (C-C motif chemokine receptor 5): ISO from CTD | susceptibility, ISO from OMIM; ISO PMID:27304910
- Cyp2a5 (cytochrome P450, family 2, subfamily a, polypeptide 5): ISO from CTD PMID:8864187
- Stat1 (signal transducer and activator of transcription 1): ISO PMID:26216956
- Scarb1 (scavenger receptor class B, member 1): ISO from CTD PMID:17517063
- Ifnar1 (interferon (alpha and beta) receptor 1): resistance, ISO PMID:21756311
- Lpl (lipoprotein lipase): ISO from CTD PMID:17517063
- Irf5 (interferon regulatory factor 5): ISO PMID:27942586 | treatment, ISO PMID:28259968
- Il1b (interleukin 1 beta): ISO PMID:21623661
- Kir3dl1 (killer cell immunoglobulin-like receptor, three domains, long cytoplasmic tail, 1): susceptibility, ISO PMID:28225833
- H2-Eb1 (histocompatibility 2, class II antigen E beta): susceptibility, ISO PMID:21535077
- Tlr8 (toll-like receptor 8): ISO from CTD PMID:27385120
- Mir21a (microRNA 21a): ISO PMID:30938910 | disease progression, ISO PMID:20625373
- Tert (telomerase reverse transcriptase): disease progression, ISO PMID:24634940
- Klrc1 (killer cell lectin-like receptor subfamily C, member 1): disease progression, ISO PMID:17553896
- Ptx3 (pentraxin related gene): severity, ISO PMID:26400151
- Nfkbia (nuclear factor of kappa light polypeptide gene enhancer in B cells inhibitor, alpha): susceptibility, ISO PMID:30056167
- Samhd1 (SAM domain and HD domain, 1): ISO PMID:24317272
- Il2 (interleukin 2): ISO PMID:17553896
- Il10 (interleukin 10): ISO PMID:19302182; ISO PMID:28340949
- Ccl5 (C-C motif chemokine ligand 5): susceptibility, ISO PMID:27304910
- Ifnl3 (interferon lambda 3): ISO from CTD; ISO from OMIM | disease progression, ISO PMID:25864220 | treatment, ISO PMID:24522196
- Mir181c (microRNA 181c): IEP PMID:24789793
- F2 (coagulation factor II): treatment, ISO PMID:28129465
- H2-Ab1 (histocompatibility 2, class II antigen A, beta 1): ISO PMID:22155912 | disease progression, ISO PMID:27340680; ISO PMID:27599887 | susceptibility, ISO PMID:21535077
- Il12a (interleukin 12a): disease progression, ISO PMID:30243010 | susceptibility, ISO PMID:27819525
- Itpa (inosine triphosphatase (nucleoside triphosphate pyrophosphatase)): disease progression, ISO PMID:24519039
- Mbl2 (mannose-binding lectin (protein C) 2): susceptibility, ISO PMID:19703233; ISO PMID:20570631
- Il13 (interleukin 13): ISO PMID:17553896 | disease progression, ISO PMID:17553896
- Ifna2 (interferon alpha 2): ISO from CTD PMID:11010742
- Trem1 (triggering receptor expressed on myeloid cells 1): ISO PMID:27328755
- Ncr3-ps (natural cytotoxicity triggering receptor 3, pseudogene): disease progression, ISO PMID:17553896
- Cd81 (CD81 antigen): ISO from CTD PMID:17517063
- Afp (alpha fetoprotein): treatment, ISO PMID:25914481
- Stat2 (signal transducer and activator of transcription 2): ISO PMID:26216956
- Ptprc (protein tyrosine phosphatase receptor type C): ISO from ClinVar PMID:25741868
- Il4 (interleukin 4): ISO PMID:28368861 | susceptibility, ISO PMID:28368861
- Ifnl2 (interferon lambda 2): disease progression, ISO PMID:25864220 | treatment, ISO PMID:24522196
- Il6 (interleukin 6): ISO PMID:28340949
- Pdcd1 (programmed cell death 1): disease progression, ISO PMID:25747035
- Ppia (peptidylprolyl isomerase A): ameliorates, IMP PMID:23903655

Shown not to apply (3):
- Ccr5 : no association, ISO PMID:14673528
- Il10 : no association, ISO PMID:28340949
- Il6 : no association, ISO PMID:28340949

Further genes annotated to more specific terms (64):
Abca1, Abcb11, Abcb1a, Ace, Adar, Adipoq, Aicda, Ang, Apoe, Aurka, Ccl2, Ccnd1, Ccnd2, Cd163, Cd209b, Cd226, Cldn1, Cpt1a, Crp, Ctla4, Cyp27b1, Cyp2d22, Ggt1, Gpt, Gpt2,
Gstm1, Gstt1, H2-Pa, Hp, Ido1, Ifna, Igf2, Il12b, Il17d, Il21, Il27, Isg15, Itgb6, Krt18, Lep, Lepr, Lgals3, Mir107, Mir122, Mir155, Mir223, Mx1, Nfkb1, Plau, Ppara,
Prdx5, Prf1, Slc11a1, Slc6a4, Smad4, Spp1, Stat3, Tlr4, Tnf, Tnfrsf1a, Usp18, Vdr, Xrcc1, Zc3h12a

Disease: hepatitis C
A viral hepatitis that results in inflammation located in liver, has material basis in hepatitis C virus (Hepacivirus hominis), which is transmitted by blood from an infected person enters the body of an uninfected person. The infection has symptom fever, has symptom fatigue, has symptom loss of appetite, has symptom nausea, has symptom vomiting, has symptom abdominal pain, has symptom clay-colored bowel movements, has symptom joint pain, and has symptom jaundice.
Identifier: DOID:1883
Synonyms: hepatitis C infection; hepatitis nonA nonB; NANBH; parenterally transmitted non A, non B hepatitis; parenterally-transmitted viral hepatitis, non-A, non-B; PT-NANBH
Parent terms: is a Human Viral Hepatitis; is a Flaviviridae Infections
Child terms with annotated genes: Chronic Hepatitis C (91)
